microRNA set: Activated NTRK2 signals through CDK5
Species: Homo sapiens
Database: miEAA, miRPathDB Reactome mature

microRNAs (3):
hsa-miR-182-5p, hsa-miR-22-3p, hsa-miR-5587-5p
